# sensitive to rapamycin

Organism: Schizosaccharomyces pombe
Source: PomBase single-locus phenotype annotations

A phenotype observed in the vegetative growth phase of the life cycle in which cells show increased sensitivity to rapamycin. Cells stop growing (and may die) at a concentration of rapamycin that allows wild type cells to grow.

Genes whose perturbation gives this phenotype (257):
- ubx2: ubx2delta (deletion, cell growth assay) PMID:37787768
- pmr1: pmr1delta (deletion, cell growth assay) PMID:37787768
- rox3: rox3delta (deletion, cell growth assay) PMID:37787768
- prz1: prz1delta (deletion, cell growth assay) PMID:37787768
- rpl3202 (60S ribosomal protein eL32): rpl3202delta (deletion, cell growth assay) PMID:37787768
- elp1: elp1delta (deletion, microscopy) PMID:25651869; elp1delta (deletion, cell growth assay) PMID:22768388
- SPOM_SPNCRNA.1624 (ncRNA): SPNCRNA.1624+ (wild_type, Overexpression, cell growth assay) PMID:34984977
- SPOM_SPNCRNA.989: SPNCRNA.989delta (deletion, cell viability assay) PMID:34984977
- pex12: pex12delta (deletion, cell growth assay) PMID:37787768
- git11: git11delta (deletion, cell growth assay) PMID:37787768
- sgf11: sgf11delta (deletion, cell growth assay) PMID:37787768
- meu10: meu10delta (deletion, cell growth assay) PMID:37787768
- acl4: acl4delta (deletion, cell growth assay) PMID:37787768
- spt7: spt7delta (deletion, cell growth assay) PMID:21642955
- cyc1: cyc1delta (deletion, cell growth assay) PMID:37787768
- mrt4: mrt4delta (deletion, cell growth assay) PMID:37787768
- pbi2: pbi2delta (deletion, cell growth assay) PMID:37787768
- rad2: rad2delta (deletion, cell growth assay) PMID:37787768
- cbp1: cbp1delta (deletion, microscopy) PMID:25651869
- gyp1: gyp1delta (deletion, cell growth assay) PMID:37787768
- ypa1: ypa1delta (deletion, microscopy) PMID:25651869; ypa1delta (deletion, cell growth assay) PMID:37787768
- SPOM_SPNCRNA.996: SPNCRNA.996((-74)-487) (partial_nucleotide_deletion, Overexpression, cell growth assay) PMID:34984977
- ura4: ura4delta (deletion, cell growth assay) PMID:15466417
- sgf73: sgf73delta (deletion, cell growth assay) PMID:21642955
- spo12: spo12delta (deletion, cell growth assay) PMID:37787768
- SPOM_SPAC186.07C: SPAC186.07cdelta (deletion, cell growth assay) PMID:37787768
- imt3: imt3delta (deletion, cell growth assay) PMID:37787768
- ccr1: ccr1delta (deletion, microscopy) PMID:25651869
- SPOM_SPBC3H7.05C: acn1delta (deletion, cell growth assay) PMID:37787768
- tor2: tor2-51 (unknown, Not assayed or wild type, cell growth assay) PMID:27165118; tor2-ts6 (amino_acid_mutation, Not assayed or wild type, cell growth assay) PMID:27165118; tor2-ts10 (amino_acid_mutation, Not assayed or wild type, cell growth assay) PMID:27165118; 4 more
- atp15: atp15delta (deletion, microscopy) PMID:25651869
- tip1: tip1delta (deletion, cell growth assay) PMID:37787768
- pdk1: pdk1delta (deletion, cell growth assay) PMID:37787768
- elg1: elg1delta (deletion, cell growth assay) PMID:37787768
- ckk2: ckk2delta (deletion, cell growth assay) PMID:37787768
- ker1: ker1delta (deletion, cell growth assay) PMID:37787768
- ubp8: ubp8delta (deletion, cell growth assay) PMID:37787768; ubp8delta (deletion, cell growth assay) PMID:21642955
- gsk31: gsk31delta (deletion, cell growth assay) PMID:37787768
- SPOM_SPBC17A3.05C: SPBC17A3.05cdelta (deletion, cell growth assay) PMID:37787768
- npr2: npr2delta (deletion, cell growth assay) PMID:37787768; npr2delta (deletion, cell growth assay) PMID:23934889
- sfp1: sfp1delta (deletion, cell growth assay) PMID:38051102
- pmk1: pmk1delta (deletion, cell growth assay) PMID:37787768
- tsc2 (Rheb GAP, tuberin Tsc2): tsc2delta (deletion, cell growth assay) PMID:37787768; tsc2delta (deletion, cell growth assay) PMID:17179073
- osh41: osh41delta (deletion, microscopy) PMID:25651869
- paf1: paf1delta (deletion, microscopy) PMID:25651869
- zip2: zip2delta (deletion, cell growth assay) PMID:37787768
- leu1 (3-isopropylmalate dehydrogenase): leu1-32 (amino_acid_mutation, Not assayed or wild type, cell growth assay) PMID:15466417
- fus1: fus1delta (deletion, cell growth assay) PMID:37787768
- ime4: ime4delta (deletion, cell growth assay) PMID:37787768
- reb1: reb1delta (deletion, cell viability assay) PMID:34984977
- rps1502 (40S ribosomal protein uS19): rps1502delta (deletion, cell growth assay) PMID:37787768
- hfi1: hfi1delta (deletion, cell growth assay) PMID:21642955
- rpl35A02: rpl35A02delta (deletion, cell growth assay) PMID:37787768
- rps1601: rps1601delta (deletion, cell growth assay) PMID:37787768
- eaf7: eaf7delta (deletion, cell growth assay) PMID:37787768
- nam3 (ncRNA): nam3+ (wild_type, Overexpression, cell growth assay) PMID:34984977
- csk1: csk1delta (deletion, microscopy) PMID:25651869
- SPOM_SPNCRNA.90: SPNCRNA.90+ (wild_type, Overexpression, cell growth assay) PMID:34984977
- ctr5: ctr5delta (deletion, microscopy) PMID:25651869
- rps1701: rps1701delta (deletion, cell growth assay) PMID:37787768
- mnr2: mnr2delta (deletion, cell growth assay) PMID:37787768
- SPOM_SPNCRNA.175: SPNCRNA.175+ (wild_type, Overexpression, cell growth assay) PMID:34984977
- mug72 (oxidoreductase): mug72delta (deletion, microscopy) PMID:25651869
- dsc4: dsc4delta (deletion, cell growth assay) PMID:37787768
- gef1: gef1delta (deletion, cell growth assay) PMID:37787768
- syt22: syt22delta (deletion, cell growth assay) PMID:37787768
- mkh1: mkh1delta (deletion, cell growth assay) PMID:37787768
- cpp1: cpp1delta (deletion, cell growth assay) PMID:37787768
- trm61: trm61delta (deletion, cell growth assay) PMID:37787768
- nth1: nth1delta (deletion, cell growth assay) PMID:37787768
- med13: med13delta (deletion, cell growth assay) PMID:37787768
- hal3: hal3delta (deletion, cell growth assay) PMID:37787768
- SPOM_SPCC63.06: wdr89delta (deletion, cell growth assay) PMID:37787768
- ncRNA.1343: ncRNA-1343delta (deletion, cell growth assay) PMID:34984977
- pka1: pka1delta (deletion, cell growth assay) PMID:37787768
- rxt3: rxt3delta (deletion, microscopy) PMID:25651869
- san1: san1delta (deletion, cell growth assay) PMID:37787768
- coq8: coq8delta (deletion, microscopy) PMID:25651869
- srp14: srp14delta (deletion, cell growth assay) PMID:37787768
- mpr1: mpr1delta (deletion, cell growth assay) PMID:37787768
- mak3: mak3delta (deletion, cell growth assay) PMID:37787768
- ptc2: ptc2delta (deletion, cell growth assay) PMID:37787768
- sur2: sur2delta (deletion, cell growth assay) PMID:37787768
- pyp1: pyp1delta (deletion, cell growth assay) PMID:37787768
- trm9: trm9delta (deletion, cell growth assay) PMID:37787768
- rcr1: rcr1delta (deletion, cell growth assay) PMID:37787768
- pro1: pro1delta (deletion, microscopy) PMID:25651869
- rei1: rei1delta (deletion, cell growth assay) PMID:37787768
- ryh1: ryh1delta (deletion, microscopy) PMID:25651869
- tef101: tef101delta (deletion, cell growth assay) PMID:37787768
- hpz2: hpz2delta (deletion, cell growth assay) PMID:37787768
- git3: git3delta (deletion, cell growth assay) PMID:37787768
- vps45 (vacuolar sorting protein Vps45): vps45delta (deletion, microscopy) PMID:25651869
- yox1: yox1delta (deletion, cell growth assay) PMID:37787768
- toe1: toe1delta (deletion, cell growth assay) PMID:37787768
- psg1: psg1delta (deletion, cell growth assay) PMID:37787768
- sim3: sim3delta (deletion, microscopy) PMID:25651869
- kgd1: kgd1delta (deletion, microscopy) PMID:25651869
- pit1: pit1delta (deletion, cell growth assay) PMID:37787768
- srb11 (cyclin CycC-like Srb mediator subunit Srb11): srb11delta (deletion, cell growth assay) PMID:37787768
- SPOM_SPNCRNA.388: SPNCRNA.388(75-1575) (partial_nucleotide_deletion, Overexpression, cell growth assay) PMID:34984977
- stc1: stc1delta (deletion, cell growth assay) PMID:37787768
- rnh203: rnh203delta (deletion, cell growth assay) PMID:37787768
- spt20: spt20delta (deletion, cell growth assay) PMID:21642955
- rpl4301: rpl4301delta (deletion, cell growth assay) PMID:37787768
- ppk6: ppk6delta (deletion, cell growth assay) PMID:37787768
- nup60: nup60delta (deletion, cell growth assay) PMID:37787768
- sec63: sec63delta (deletion, cell growth assay) PMID:37787768
- SPOM_SPAC1F12.10C: SPAC1F12.10cdelta (deletion, cell growth assay) PMID:37787768
- rpl2002: rpl2002delta (deletion, cell growth assay) PMID:37787768
- pef1: pef1delta (deletion, microscopy) PMID:25651869
- SPOM_SPAP8A3.07C: aro3delta (deletion, cell growth assay) PMID:37787768
- SPOM_SPBC21.03C: SPBC21.03cdelta (deletion, cell growth assay) PMID:37787768
- rpl2801: rpl2801delta (deletion, cell growth assay) PMID:37787768
- nup61: nup61delta (deletion, cell growth assay) PMID:37787768
- SPOM_SPBC9B6.11C: SPBC9B6.11cdelta (deletion, cell growth assay) PMID:37787768
- nop52: nop52delta (deletion, cell growth assay) PMID:37787768
- swc5: swc5delta (deletion, cell growth assay) PMID:37787768
- spt3: spt3delta (deletion, cell growth assay) PMID:21642955
- tra1: tra1delta (deletion, cell growth assay) PMID:21642955
- btb2: btb2delta (deletion, cell growth assay) PMID:37787768
- mex67: mex67delta (deletion, cell growth assay) PMID:37787768
- hrp1: hrp1delta (deletion, cell growth assay) PMID:37787768
- ccs1: ccs1delta (deletion, microscopy) PMID:25651869
- gtr1: gtr1delta (deletion, cell growth assay) PMID:37787768; gtr1delta (deletion, cell growth assay) PMID:23934889
- rpl4302 (60S ribosomal protein eL43): rpl4302delta (deletion, cell growth assay) PMID:37787768
- tma22: tma22delta (deletion, cell growth assay) PMID:37787768
- pck2: pck2delta (deletion, cell growth assay) PMID:37787768
- are2: are2delta (deletion, cell growth assay) PMID:37787768
- mae2 (malate dehydrogenase Mae2): mae2delta (deletion, microscopy) PMID:25651869
- dsk1: dsk1delta (deletion, cell growth assay) PMID:37787768
- pub1: pub1delta (deletion, cell growth assay) PMID:37787768
- bdf2: bdf2delta (deletion, cell growth assay) PMID:37787768
- mug122: mug122delta (deletion, cell growth assay) PMID:37787768
- atp7: atp7delta (deletion, cell growth assay) PMID:37787768
- fhl1: fhl1delta (deletion, cell growth assay) PMID:37787768
- hob1: hob1delta (deletion, cell growth assay) PMID:37787768
- gga22: gga22delta (deletion, microscopy) PMID:25651869
- SPOM_SPAC27E2.11C: SPAC27E2.11cdelta (deletion, microscopy) PMID:25651869
- ada2: ada2delta (deletion, cell growth assay) PMID:21642955
- agl1: agl1delta (deletion, cell growth assay) PMID:37787768
- pex14: pex14delta (deletion, cell growth assay) PMID:37787768
- pex6: pex6delta (deletion, cell growth assay) PMID:37787768
- cid13: cid13delta (deletion, cell growth assay) PMID:37787768
- mhf1: mhf1delta (deletion, cell growth assay) PMID:37787768
- SPOM_SPAC15A10.06: nhx1delta (deletion, microscopy) PMID:25651869
- SPOM_SPNCRNA.1460: SPNCRNA.1460+ (wild_type, Overexpression, cell growth assay) PMID:34984977
- tsp0: tsp0delta (deletion, microscopy) PMID:25651869
- trm8: trm8delta (deletion, cell growth assay) PMID:37787768
- elp3: elp3delta (deletion, microscopy) PMID:25651869; elp3delta (deletion, cell growth assay) PMID:22768388
- SPOM_SPAC17H9.06C: SPAC17H9.06cdelta (deletion, cell growth assay) PMID:37787768
- sla1: sla1delta (deletion, microscopy) PMID:25651869
- elp4: elp4delta (deletion, microscopy) PMID:25651869; elp4delta (deletion, cell growth assay) PMID:22768388
- plb3: plb3delta (deletion, cell growth assay) PMID:37787768
- clr5: clr5delta (deletion, microscopy) PMID:25651869
- zta1: zta1delta (deletion, cell growth assay) PMID:37787768
- hpm1: hpm1delta (deletion, cell growth assay) PMID:37787768
- mug8: mug8delta (deletion, cell growth assay) PMID:37787768
- ubp14: ubp14delta (deletion, cell growth assay) PMID:37787768
- pac1: pac1-AA (fusion_or_chimera, Not assayed or wild type, cell growth assay) PMID:34352089
- gpa2: gpa2delta (deletion, microscopy) PMID:25651869; gpa2delta (deletion, cell growth assay) PMID:37787768
- dsc3: dsc3delta (deletion, cell growth assay) PMID:37787768
- bst1: bst1delta (deletion, microscopy) PMID:25651869
- gas4: gas4delta (deletion, cell growth assay) PMID:37787768
- git5: git5delta (deletion, cell growth assay) PMID:37787768
- scd2: scd2delta (deletion, cell growth assay) PMID:37787768
- los1: los1delta (deletion, microscopy) PMID:25651869; los1delta (deletion, cell growth assay) PMID:37787768
- tor1: tor1delta (deletion, cell growth assay) PMID:17179073; tor1delta (deletion, cell growth assay) PMID:15466417; tor1-L2045D (amino_acid_mutation, Not assayed or wild type, cell growth assay) PMID:22645648
- SPOM_SPBPJ4664.02 (glycoprotein): SPBPJ4664.02delta (deletion, cell growth assay) PMID:37787768
- cwf14: cwf14delta (deletion, microscopy) PMID:25651869; cwf14-1 (disruption, Not assayed or wild type, cell growth assay) PMID:41227381
- gap1: gap1delta (deletion, cell growth assay) PMID:37787768
- ada1: ada1delta (deletion, microscopy) PMID:25651869
- SPOM_SPCC794.15: SPCC794.15delta (deletion, cell growth assay) PMID:37787768
- sus1: sus1delta (deletion, cell growth assay) PMID:37787768
- spt8: spt8delta (deletion, cell growth assay) PMID:21642955
- duf89: duf89delta (deletion, microscopy) PMID:25651869; duf89delta (deletion, cell growth assay) PMID:37787768
- mfm2: mfm2delta (deletion, microscopy) PMID:25651869
- moe1: moe1delta (deletion, microscopy) PMID:25651869
- apn2: apn2delta (deletion, cell growth assay) PMID:37787768
- tef103 (translation elongation factor EF-1 alpha Ef1a-c): tef103delta (deletion, cell growth assay) PMID:37787768
- SPOM_SPCC825.01: SPCC825.01delta (deletion, cell growth assay) PMID:37787768
- SPOM_SPNCRNA.628: SPNCRNA.628(732-1573) (partial_nucleotide_deletion, Overexpression, cell growth assay) PMID:34984977
- clg1: clg1delta (deletion, cell viability assay) PMID:34984977; clg1delta (deletion, cell growth assay) PMID:37787768
- arf6: arf6delta (deletion, cell growth assay) PMID:37787768
- dre4: dre4delta (deletion, cell growth assay) PMID:37787768
- SPOM_SPAC12G12.16C: SPAC12G12.16cdelta (deletion, cell growth assay) PMID:37787768
- myo52: myo52delta (deletion, microscopy) PMID:25651869
- idn1: idn1delta (deletion, cell growth assay) PMID:37787768
- ctu1: ctu1delta (deletion, microscopy) PMID:25651869; ctu1delta (deletion, cell growth assay) PMID:37787768
- caa1: caa1-1 (partial_amino_acid_deletion, Not assayed or wild type, cell growth assay) PMID:31641022; caa1delta (deletion, cell growth assay) PMID:31641022; caa1-K255R (amino_acid_mutation, Not assayed or wild type, cell growth assay) PMID:31641022
- mip1: mip1-R113A (amino_acid_mutation, Not assayed or wild type, cell growth assay) PMID:34499159; mip1-R358A (amino_acid_mutation, Not assayed or wild type, cell growth assay) PMID:34499159; mip1-R504A (amino_acid_mutation, Not assayed or wild type, cell growth assay) PMID:34499159; 1 more
- deg1: deg1delta (deletion, microscopy) PMID:25651869
- rex4: rex4delta (deletion, cell growth assay) PMID:37787768
- rqt2 (ATP-dependent RNA helicase): rqt2delta (deletion, cell growth assay) PMID:37787768
- SPOM_SPCC4G3.12C: SPCC4G3.12cdelta (deletion, cell viability assay) PMID:34984977
- rpl2301: rpl2301delta (deletion, cell growth assay) PMID:37787768
- tit1: tit1delta (deletion, cell growth assay) PMID:42391044
- SPOM_SPNCRNA.30 (ncRNA): SPNCRNA.30+ (wild_type, Overexpression, cell growth assay) PMID:34984977
- cyt1: cyt1delta (deletion, cell growth assay) PMID:37787768
- tma20: tma20delta (deletion, cell growth assay) PMID:37787768
- rqt3: rqt3delta (deletion, cell growth assay) PMID:37787768
- ngg1: ngg1delta (deletion, cell growth assay) PMID:21642955
- pek1: pek1delta (deletion, cell viability assay) PMID:34984977; pek1delta (deletion, cell growth assay) PMID:37787768
- nrg1: nrg1delta (deletion, microscopy) PMID:25651869
- pho2: pho2delta (deletion, cell growth assay) PMID:37787768
- svf1: svf1delta (deletion, cell growth assay) PMID:37787768
- usp102: usp102delta (deletion, microscopy) PMID:25651869
- rpl2401: rpl2401delta (deletion, cell growth assay) PMID:37787768
- tcg1: tcg1delta (deletion, microscopy) PMID:25651869
- gly1: gly1delta (deletion, microscopy) PMID:25651869
- mag2 (DNA-3-methyladenine glycosylase Mag2): mag2delta (deletion, cell growth assay) PMID:37787768
- rpl2001: rpl2001delta (deletion, cell growth assay) PMID:37787768
- SPOM_SPBC16G5.06: SPBC16G5.06delta (deletion, cell growth assay) PMID:37787768
- ght5: ght5delta (deletion, cell growth assay) PMID:37787768
- php5: php5delta (deletion, microscopy) PMID:25651869
- tos4: tos4delta (deletion, cell growth assay) PMID:37787768
- dpb4: dpb4delta (deletion, cell growth assay) PMID:37787768
- tsr401: tsr401delta (deletion, cell growth assay) PMID:37787768
- lam2: lam2delta (deletion, microscopy) PMID:25651869
- snf5: snf5delta (deletion, cell growth assay) PMID:37787768
- cnp3: cnp3delta (deletion, cell growth assay) PMID:37787768
- med1 (mediator complex subunit Med1): med1delta (deletion, cell growth assay) PMID:37787768
- puf1: puf1delta (deletion, cell growth assay) PMID:37787768
- rps1101: rps1101delta (deletion, cell growth assay) PMID:37787768
- alp13: alp13delta (deletion, microscopy) PMID:25651869
- oga1: oga1delta (deletion, cell growth assay) PMID:37787768
- gtr2 (RagC/D GTPase Gtr2): gtr2delta (deletion, cell growth assay) PMID:23934889
- elp6: elp6delta (deletion, microscopy) PMID:25651869; elp6delta (deletion, cell growth assay) PMID:22768388
- rpl302: rpl302delta (deletion, cell growth assay) PMID:37787768
- hus1 (checkpoint clamp complex protein Hus1): hus1delta (deletion, cell growth assay) PMID:37787768
- cdm1: cdm1delta (deletion, cell growth assay) PMID:37787768
- etr1: etr1delta (deletion, microscopy) PMID:25651869
- ipk1: ipk1delta (deletion, microscopy) PMID:25651869; ipk1delta (deletion, cell growth assay) PMID:37787768
- hst4: hst4delta (deletion, cell growth assay) PMID:37787768
- coq7: coq7delta (deletion, microscopy) PMID:25651869
- SPOM_SPNCRNA.421: SPNCRNA.421+ (wild_type, Overexpression, cell growth assay) PMID:34984977
- trm1: trm1delta (deletion, cell growth assay) PMID:37787768
- bag101: bag101delta (deletion, microscopy) PMID:25651869; bag101delta (deletion, cell growth assay) PMID:37787768
- kti12: kti12delta (deletion, microscopy) PMID:25651869
- tsc1: tsc1delta (deletion, cell growth assay) PMID:37787768; tsc1delta (deletion, cell growth assay) PMID:17179073
- pos5: pos5delta (deletion, microscopy) PMID:25651869
- gcn5 (SAGA complex histone acetyltransferase catalytic subunit Gcn5): gcn5delta (deletion, cell growth assay) PMID:21642955
- erg4: erg4delta (deletion, microscopy) PMID:25651869
- rps403: rps403delta (deletion, cell growth assay) PMID:37787768
- pgl1: pgl1delta (deletion, microscopy) PMID:25651869
- nat2: nat2delta (deletion, microscopy) PMID:25651869
- dbl2: dbl2delta (deletion, cell growth assay) PMID:37787768
- fmt1: fmt1delta (deletion, cell growth assay) PMID:37787768
- asc1: asc1delta (deletion, microscopy) PMID:25651869
- nrm1: nrm1delta (deletion, cell growth assay) PMID:37787768
- ubp5: ubp5delta (deletion, microscopy) PMID:25651869
- rpl2702 (60S ribosomal protein eL27): rpl2702delta (deletion, cell growth assay) PMID:37787768
- rpl1102: rpl1102delta (deletion, cell growth assay) PMID:37787768
- dpe1 (dipeptidyl peptidase): dpe1delta (deletion, cell viability assay) PMID:34984977
- sgf29: sgf29delta (deletion, cell growth assay) PMID:21642955
- coq6: coq6delta (deletion, microscopy) PMID:25651869
- nmd5: nmd5delta (deletion, cell growth assay) PMID:37787768

Identifier: FYPO:0000111
Synonyms: hypersensitive to rapamycin; sensitive to rapamycin during vegetative growth
Parent terms: is a increased sensitivity to chemical during vegetative growth
